Transcription factor: Zfp57 (zinc finger protein 57) (part 1 of 4)
Species: Mus musculus
Database: TFLink, small- and large-scale evidence

Targets (12050):
Cpeb4, Myc, Dus2, Ext1, Chchd7, Slc4a1ap, Cldn13, Cartpt, Synpo2, Wtap, Nrk, Slc2a5, Rsad1, Pitpnm2, Samd14, Egln1, Dnmt1, Ift22, Mfap1b, Kif2c, Arhgef11, Sult2a4, Sbsn, Ap3b2, Serpini1,
Susd6, Hoxd13, Slc6a11, Celf2, Mpp3, Kcnk2, Grin2a, Septin9, Esx1, Gm5475, Eif2s1, Niban2, Casp16, Lmln, Wdr44, Neb, Eid2, Snx11, Ap1s3, Abca4, Dlk1, Cfap221, Usp30, Stam, Mtcp1,
Ptpn7, Rab3il1, Spdef, Lhfpl2, Kmt2d, Sh3kbp1, Mrps27, Tex29, Zfhx4, Ccnb2, Fam240a, Sdhaf2, Pros1, Fsip2, Kcnip3, Jade1, As3mt, Lamtor1, Sumf2, Nphp4, Rara, Inpp5f, Tmem185b, Gpr176, Rad9b,
Ncaph, Aldoa, Fblim1, Lrrc41, Trpm7, Lrr1, Ccdc196, Elovl4, Ccdc160, 4930519P11Rik, Wipf1, Slc7a4, Nrf1, Stx17, Ociad1, Prdx1, Nek1, Rbis, Ms4a7, Grid2ip, Aebp2, Atxn10, Prrg4, Cdv3, Degs2,
Gm13090, Smim19, Mfsd6l, Mepce, Gng14, Qrfp, Smcr8, Pus7, Cd24a, Agtr1b, Mgat1, Tfap2c, Lmcd1, Pcgf1, Gata3, Reep3, Foxb1, Cfap119, Chrna1, Gm10308, Sntb1, Tsr1, U90926, Ptprm, Fbxo22,
Gck, Mllt10, Alg12, Stxbp6, Fer1l4, Rgl2, Kbtbd13, Sass6, Tmem220, Ddx43, Lmo2, Kazn, Hes2, Klhl12, Tet1, Slc41a1, Tecr, Aifm3, Fry, Fam53a, Iqcm, Lrrc10b, Dyrk1a, Ttc9b, Cdkl3,
Cfap69, Iqcc, Gja3, Trim28, Ptprn2, St8sia5, Vrk2, Ccr1, Stac3, Eif3m, Ramp1, Cnpy3, Plekhg6, Pglyrp1, Braf, Dclk2, Camta2, Slc6a20a, Atoh1, Gm9881, Lpp, Prokr2, Sfr1, Mei4, Gnai3,
Hacd4, Cacng1, Birc6, Idh1, Hif3a, Erbb3, Rfc4, Defb5, Ngdn, Arhgap8, Rnf139, Fgd6, Lats2, Dapk2, Slc35e1, Utp18, Foxj2, Prss16, Wbp4, Cdk6, Lpin2, Cyp2c40, B3gnt7, Moxd1, Ywhaq,
Hcn4, Gnal, Npc2, Brd8, Spcs1, Ftcd, Pdgfc, Nme9, Tmem184a, Gsc, Mgst3, Pnma2, Rps23rg1, Fam81a, Dnm1, Kpna1, Slc44a4, Scaf11, Sgms2, Marchf5, Bpnt1, Ampd3, Tmem268, Angptl6, Igf1,
Letm1, Dpysl2, Vac14, Cyp2d10, Noc4l, Lrrc9, Psmc5, Sdc3, Sox7, Slc5a4b, Fam162b, Iqsec3, Adgb, B4galnt2, Podnl1, Taok3, Cd8a, Tnfrsf9, Wdr74, Cxcl16, Pkd1, Fam151b, Zbtb4, Pias2, Igfbp1,
Ctnnal1, Slc52a2, D930048N14Rik, Syt5, Gda, Ahcyl2, Hcfc1r1, Scart1, Gprc5b, Eif5a2, Tarm1, Rnaseh1, Dcaf17, 4931422A03Rik, Krt81, Mnmip1, Hs3st2, Serpinb6c, Atp13a3, Pdzrn3, Myo5a, Lyset, Med26, S1pr5, Vmac,
Fyttd1, Neurl1a, Arl6ip6, Actl11, Trp53rka, Cimip3, Cep152, Zfp408, Sprn, Commd7, Urah, Stra6, Mocs1, Ltbr, Shank2, Gm10295, Tlcd2, 1700013H16Rik, Lsm8, Tarbp1, Ca7, Cck, Cacna1d, Gm29609, Ppfia3,
Lrrc49, Tgs1, Large2, Cct3, Spsb3, Agpat2, Lrch3, Uts2, Sbno1, Ikbkg, Zmynd11, Tlx3, Fam43b, Fancd2os, Top3b, Ndufs1, Hexim2, Gorasp1, Sertad4, Syna, Dicer1, Cryba2, Egfl7, Arhgdia, Rec114,
Kdf1, Mcmbp, Lonp1, Tert, Cd44, Osbpl3, Sema3e, Zxdc, Jchain, Alox12e, Vmn2r74, Casp3, Slc25a45, Oas3, Faiml, Retreg2, Pygo2, Tcl1, Mmd2, Slmap, Aadat, Alg3, Ift81, Samd10, Klre1,
Gp1bb, Faim2, Ripor3, Pik3ip1, Brca2, Nop56, Qrfprl, Crmp1, Lcp1, Bhlhb9, Ly6m, Slc2a13, Znrf2, Ampd2, Trmt6, Usp20, Hnrnpd, Sub1, Btc, Dvl3, Tlcd5, Pfas, Thumpd1, Zfp740, Lig4,
Xrcc2, Usp4, Sult1a1, Vsir, Gtf2i, Tusc3, Slc6a7, Fahd1, Ascl5, Myocd, Atp2c1, Ankdd1b, Rnf7l, Kit, Nelfe, Thbs4, Bnc1, Wnt10b, Wdr41, Reep6, B4galnt4, Zfp715, Tbc1d14, Tal2, Parp4,
Gnat1, Tbx4, Pcbp4, Brf2, Hspb6, Cptp, Lgr6, Kcnq2, Csmd2, Mvb12b, Rnf24, Tor1aip1, Rin3, Polr1c, Agbl2, Muc1, Adamts8, Cep350, Dmkn, Ttyh3, Cdc20, Myl12b, Ptprh, Pxn, Havcr2,
Mtus2, Syde2, Slc16a5, Ecel1, Aspa, St6galnac6, Tm4sf20, Kdm7a, Tecpr1, Tor4a, Akr1cl, Arrdc1, Wnk1, Itprip, Rtl5, St8sia6, Tspo2, Tex2, Klra1, Rfx6, Ncam1, Zdhhc9, Sec24d, Rnase13, Anapc15,
Tbp, Dph7, Sncb, S100a3, Cwc27, Actrt3, Dop1a, Pcgf2, Cops3, Shq1, Pde8b, Rimklb, Zfp217, Adgrl1, Tomt, Msmp, Maco1, Gsap, Rai1, Pmp22, Gpr137, Actr3, Rln3, Nsmce4a, Adad2,
Atad2, Rasgrf1, Ldlrad2, Cyb561d1, Lrrc37, Chek1, Ahsg, Dock5, Kitl, Pgd, Ppp1r42, Wipi2, Pdzk1ip1, Phtf1, Wdr31, H2-D1, Slc25a23, Spef1, Trub2, Chdh, Nme8, Mdp1, Psme4, Traj6, Fem1a,
Ghitm, Map3k11, 1700019A02Rik, Tacr2, Ppp1r3f, Mdk, Tmem82, Ms4a19, Tmem160, Naa10, Piwil4, Mrps18a, Sh3bp2, Prss50, Dgat1, Tbl1x, Egflam, Cep290, Sco1, Git1, Barhl2, Tas1r1, Yif1b, Krtap10-29, Pkdcc,
Wdr62, Ipo8, Wnt3, Dnajc27, Pde4dip, Pla2g2d, Acer2, Vps13d, Pgam1, Samd5, C2cd3, Polm, Shank3, Scn3a, Il22ra1, Chrna4, Snx3, Wbp2nl, Luzp1, Rcn1, Zfp800, Tekt3, Klk5, Gata6, Celf6,
Inava, Spock2, Pttg1ip, Slc7a5, Rgs12, Cox10, Dync2i1, Ccdc121, Dclk1, 2310061I04Rik, Traj53, Rbm12, Cacna1s, Ces2a, Tmx1, Fam110a, Hadha, Rps17, Ascc1, Pdcd2l, Csf2, Hscb, Snd1, Poc1b, Topaz1,
Pex13, Cd83, Irs2, Tmem265, Anapc13, Cldn14, Npffr1, Tbr1, Col17a1, Tor3a, Kcnj13, Slc10a7, Wdr26, Btbd19, Morc2b, Spryd3, Haus5, Glt8d2, Or10ak14, Pmf1, Nrros, Siglecl2, Gk2, Grid1, Abcc2,
Ap1g2, Eef1akmt3, Podxl2, Rangrf, Tpst2, Shkbp1, Ei24, Fam120b, Pnoc, Chchd1, Gatad2a, Fmo2, Il13, Zfp61, Irak1, Pnrc2, Unkl, Mlec, Zdhhc24, Myd88, Nova1, Klhl17, Bcap29, Brd4, Urgcp,
Scaf8, Alpl, Or13c25, Adgrg3, Clec16a, Zfp263, Ikbip, Znrf1, Kif12, Kat2a, Ap3m1, Gfra3, Flt3l, Gmnn, A830005F24Rik, Mcur1, Sema4d, Crtc1, Brms1, Aire, Isl2, Saxo2, Prss42, Meis3, Hoxb3,
Nynrin, Siah3, Wwtr1, Fgf23, Aco1, Rpl7, Stra6l, Il17rc, Usp33, Lefty1, Caprin1, Gm28051, Vpreb1a, Mtnd2, Chga, Api5, Rsbn1, Slc6a20b, Pea15a, Bltp3a, Gjc1, Dnaaf1, Fbln7, Cct4, Upp2,
Kcnc3, Ankrd34c, Avp, Pnma8b, Drd3, Brcc3, Efcab9, Ttyh1, Ldb2, Tnfaip2, Dnttip2, Eif2ak3, Exo1, Snorc, Ugt1a8, Bcl9, Zdhhc5, Ubn1, Rpa3, Man1b1, Gins1, Strip2, Glul, Syne4, Hyal2,
Rfk, Prmt3, Prodh, Hsd17b2, Galnt3, Arrdc4, Arhgap22, Akap1, Il4, Dhx36, Alkbh4, Ank2, Stk26, Maskbp3, Cntnap4, Dnaja2, Card9, Rbx1, Alox12, Ints10, Kdm4b, Gm5414, Angptl8, Spg21, Gtsf1,
Trip4, Acot10, C1qtnf3, Dennd4b, Atf7ip2, Paf1, Optc, Neil2, Tgm6, Cd34, Ifitm7, Ebf2, Tm9sf2, Gm10135, Notch4, Gm10840, Syt16, Slc24a3, Cd2, Hnrnpu, Ccdc136, Slc4a2, Cables1, Nup50, Nek9,
Rnf207, Wwp2, Acox1, Heatr5a, Ltbp2, Rasgrp2, Hrg, Ncs1, Cacna1a, Il17b, Timm50, Wfdc1, Ehbp1, Nlrp4a, Asb2, Klf10, Phf5a, Snx33, Vtcn1, Rph3a, Cacna1i, Suz12, Kcne5, Ss18, Cep19,
Morn5, R3hdm2, Adra1b, Lrrc4b, Agap1, Thbs1, Il17d, Pdlim4, G6pd2, Armc5, T, Or8d6, Edn3, Dydc1, Thoc1, Smg9, Neurl3, Btbd6, Jmjd4, Slc9b1, Dab2, Msh2, Sox8, Acsf2, Vps26b,
Scgn, Lcorl, Spaar, Lancl2, Nkx2-1, Tmem144, Exosc4, Rnf39, Snhg11, Adora2a, Zar1, Map6, Tie1, Atp5mk, Cltc, Vwa5b2, Coq5, Grhpr, Lonrf2, Spata1, Ikbke, Mrpl16, Lamb2, Cemip2, Fhip1a,
Khk, Ambra1, Upp1, Raver1, Snrpn, Slc6a12, Thyn1, Hint1, Pgap4, Wdr4, Vps4a, Syne1, E2f7, Manf, Stat5a, Sqle, Vta1, Hoxb7, Atg16l2, Arhgap32, Gzmm, Tstd1, Coq6, Gzf1, Spop,
Nrxn3, Tgfa, Pomp, Mapk8ip2, Jmjd7, Dnajc24, Cplx1, Apba1, Sox13, G3bp1, Ccm2, Rnf144a, Slc22a16, Ppa2, Arl14epl, Zfp961, Dnah2, Abcc8, Nell2, Scgb1c1, Marchf10, Vezt, Slc16a8, Cep70, Ppm1g,
Col12a1, Pkn2, Sack1h, Ftmt, Pgm2l1, Tbata, Zfp882, Foxe3, Bag3, St14, Slc4a4, Rilpl1, Rfx2, Zbtb17, Tubb3, Scn4a, Retreg1, Chd6, Ppp1r1a, Ccdc121rt2, Gdf10, E4f1, Sirt3, Egfr, Tgfb3,
S100a16, Nufip1, Tfcp2, Atp5mc1, Tef, Gad2, Noxo1, Kcnn2, Sec16b, Guf1, Ephb2, Kcne1, Glis3, Hoxa9, Rnf212, Smim8, Osbpl9, Prtn3, Etv4, Mdga2, Ipp, Zfp532, Hspb7, Usp53, Six6,
Ube2v1, Galnt1, Pou2f2, Bcl2l1, Trim67, P2ry14, Zfp24, Rhbg, B230104I21Rik, Gas6, Cyp2d12, Edem3, Trip12, Tmem87b, Arfgap3, Mroh8, Pofut1, Tectb, Itih5, Myzap, Mical3, Repin1, Mc1r, Bccip, Fcmr,
Psme2, Supt20, Sertm1, Elane, Pptc7, Cirsr, Cilk1, Steap1, Adgrg2, Prune2, Vsx1, Fes, Itih3, Acap1, Metrnl, Arcn1, Dock6, Rps6kc1, Lgmn, Wap, Eef1d, Bmpr1a, Fuom, Man1c1, Dtx2,
Stxbp2, Zbtb25, Klhdc1, Rnf19b, Esco1, Rnf41, Hey2, Srpk1, Themis3, Pdgfd, Hsf1, Prr5, Iqgap1, Zfp37, Srfbp1, Pak3, Lrrk2, Ung, Oplah, Zmynd8, Elf3, Tmem237, Chrnb3, Tpsg1, Sinhcaf,
Tox, Rp2, Uhrf1, Clptm1l, H2-K1, Fnip2, Commd1b, Tmem230, Mrpl4, Cldn34c1, Ccdc88c, Fah, Abcc5, Epha10, Marchf7, Llph, Slamf6, Phldb1, Arhgap4, Klhdc2, Ufd1, Sertad1, Ate1, Cabp2, Ap1m1,
Celsr2, Hnrnpab, Polr1g, Mphosph9, Coq7, Tmtc3, Sack1a, Lsm2, Ywhab, Ptpn1, Axdnd1, H3-3a, Erp29, Clcc1, Foxn4, Bhlhe40, Cdnf, Gkn3, 1700020N01Rik, Nr1d1, Capns1, Rad23a, Ficd, Zfp512, Ulk4,
Fbxo7, Gm4847, Zfhx3, Cracd, Yif1a, Rfesd, Zfp185, Stard5, Elapor2, Scpep1, Snrpf, Pycr3, Sorbs2, Bid, Boll, Sf3b2, Rims3, Zcwpw1, Nfkb2, Foxn2, Get1, Gpr27, Crybg1, 1700069L16Rik, Nmnat1,
Spin1, Caln1, Slc4a1, Trmt44, Pde2a, Zfp202, Cdh4, Slc31a1, Tspan2, Prss40, Eif4a1, Btbd10, Tdrd3, Rbp7, Abcf1, Krt12, Fam110b, Ndrg4, Ogg1, Ube2d2a, Ccer2, Syt9, Casr, Actn2, Sp140l2,
Krtap10-31, Dpm1, Blmh, Prss45, Slc12a7, Vsnl1, Mrs2, Odc1, Wee1, Slc16a1, Adprh, Cimip4, Unc13c, Reep2, Svil, Gpn3, Zc3hav1, Rarres1, Mov10, Akap11, Sh3bp1, Or6b2b, Nat10, Zdhhc2, Krt79,
Atcay, Plxnd1, Cct6b, Arhgap11a, Syngr1, Lsm14b, Cyp2e1, Pik3ca, Flot1, Rora, Gm26620, Mlxipl, Aktip, Atp6v1b1, Crem, Or9s14, Dnajc3, Cd2ap, Bhmt2, Lrrc57, Pla2g5, Ppil1, Pcyt2, Rsph6a, Usp50,
Gpr37, Wbp1l, Ubxn8, Gykl1, Zdhhc23, Pusl1, Slc35b1, Elmod3, Mpig6b, Dnajb5, Mtmr2, Kcna1, Cpne1, Pclo, Unk, Rab33b, Ccdc85a, Glrx3, Smu1, Rbbp7, Asph, Slc25a28, Serpinf2, Katnip, Slc23a4,
Atg9a, Neurod2, Adgrf1, Gkn1, Sos1, Yars1, Arpp21, Cetn3, Apbb3, Fam174c, Hyou1, Ighg3, Spmip10, Inpp5e, Pop5, Bap1, Phf2, Hsbp1, Zfp169, Bmp6, Ist1, Rita1, Adcy3, Spred2, Tph1,
Acan, Fam209, Shh, Nos3, Gtf3c4, Ubxn1, Parp9, Ubb, Meikin, Dnah11, Psmd13, Psd2, Mrgprf, Spaca7b, Atp6v0c, Trmo, Mmp11, Disp1, Plpp1, Mtrex, Cpsf4l, Neurog1, Ogfod2, Dctn6, Gm20431,
Gpd2, Ube2m, Plekha3, Lyn, Cxcl3, Cadm2, Hsp90b1, Eps8l1, Prkd3, Krt32, Zfp329, Dusp4, Zdhhc22, Dclre1b, Cep126, Hcls1, Gmeb2, Bpifb2, Kdm6b, Nt5dc1, Rnf17, Gstm3, Irf5, Hes1, Ptk2,
Fubp1, Stk32a, Met, Krtap3-2, Cyp4v3, Rnf13, Gpr155, Zcchc24, Or8b12c, Gm11939, Oxa1l, Ankrd66, Lin28a, Dapk3, Xrcc6, Btg4, Alkbh7, Shmt1, Htr3a, Slc25a29, Ccl5, Erich4, Crls1, Scamp4, Cdsn,
Gcat, Pld5, Ptger4, Dgkg, Smndc1, Slc35d1, Pam16, C1qtnf6, Nrsn1, Sdc1, Agps, Nfasc, Washc5, Nutm1, Atg7, Ihh, Ift172, Kcnh6, Csnk2a2, Lrrc45, Ubash3b, Rac3, Lrrc71, Slc6a21, Rab4b,
Cep63, Zfp382, Myo1b, Camta1, Adh6b, Snap29, Ccdc17, Pnpt1, Slx4, Ptpn3, Cnn3, Gna11, Rtn1, Setd5, Clu, Asb7, 2200002D01Rik, Teddm1a, Agr2, Tsnax, Mcrip1, Cmbl, Mb, Stard7, Cltb,
Cd40, Ip6k1, B3galt1, Fbxl17, Cask, Tmco1, Tmem116, Aldh1b1, Klc2, Pagr1a, Serpinb9c, Stag2, Cacna1c, Tdrp, Phyh, Tcf7, Clec4a3, Slc26a2, Prom2, Cops7b, Rnf114, Mogs, Nudt2, Efna4, Tpr,
Med16, Nipsnap2, Pdgfa, Smarcc2, Neto1, Dennd1b, Gm12830, Entrep3, 1700102P08Rik, Hyls1, Vdac1, Dchs1, Kcna3, Ap5b1, Plxnb3, Nup42, Mysm1, Arpc3, Ccn6, Eif4a3l1, Atp6v0b, Actr2, Sgo2b, Pick1, Mark2,
Psap, Msn, Psat1, Kiaa0100, Neurod1, Mettl5, Kyat1, Tnf, Htr5a, Arhgef10, Galnt13, Or56b34, Gsdma, Rab3a, Carmil1, Cdc42se1, Hps3, Itih1, Sugct, Pilra, Nras, Gfi1b, Cnot8, Fgf8, Brwd1,
Elfn2, Pkn3, Rad51c, Sptssa, Ldoc1, Clpp, Eya3, Cyb5d2, Stxbp3, Gatm, B4galt7, Thada, Gm20683, Vwc2l, Tcaf1, Zfp799, Crhr1, Ip6k2, Usp3, Entrep2, Ccnc, Aen, Ass1, Lpar1, Plscr1,
Zfp60, Dnajc7, Vwa8, Acat2, Atp6v1f, Inpp1, Vipr2, Ccdc166, Lgals4, Pcbp1, Gpr20, Ufsp1, Wdr17, Myh9, Myom1, Prkcq, Aff2, Myo15b, Gspt1, Plxnc1, Hgsnat, Tdrd1, Ntsr1, Ppil6, Wdr86,
Wnk4, Atp4a, Litaf, Rb1cc1, Zmym1, Stil, Igll1, Spag8, Mmaa, Naa12, Gdf15, Csnk2b, D7Ertd443e, Hr, Mmp25, Pdk3, Tspan18, Rd3, Mmab, Gm10300, Hhex, Ost4, Ffar4, Hsd17b8, Ndst3,
Clasp1, Aldh16a1, Spag4, Sgo1, Nt5c1a, Or5l14, Gm12689, Elapor1, Ccdc18, Bpifb3, Lingo1, Isl1, Mff, Ramp2, Tox2, Prps1l3, Slc35a5, Kansl1, Cyp24a1, Tuba4a, Azin1, Cemip, Tars1, Rufy4, Mgst2,
Clgn, Dnd1, G430095P16Rik, Emilin1, Gdpgp1, Ap4b1, Ash1l, Myl3, Tmem33, Prpf40a, Satb2, Faf2, Pfdn2, Rxfp4, Cggbp1, Usp21, Eeig1, Hus1, Ildr2, Spata6l, Ctns, Prcd, Lias, Chrd, Hsd17b14,
Ccdc39, Psca, Slc17a5, Ddx20, Pax7, Fbxl18, Jmjd1c, Plxna3, Pkdrej, Zswim2, Coro1a, Dnajc15, Amn1, Crb3, Cops4, 1700001K19Rik, Col11a2, N4bp3, Atg2b, Mrm1, Coa5, Nlrp3, Il2, Mthfr, Cetn4,
Mcm7, Fam25a, Sdk2, Tmcc2, Chuk, Klhl10, Plbd2, Rnf8, Net1, Zfp114, Mtss2, Sqstm1, Tbx15, Sbspon, Eid1, Foxb2, Slc25a11, Lacc1, Tnfaip8, Tgm2, Mbnl1, Gm28036, Dusp2, Tcam1, Srsf3,
Ly6k, Tmem239, Ets1, Zeb2, Ccdc97, Pde10a, Tmem59l, Nsg1, Trp53inp1, Gm3248, Tmem94, Ppara, Tnnt2, Galr3, B3galnt1, Capn1, Cdc42ep3, Lgals1, Aldoc, Vps33a, Nrm, Tmem114, Epor, Serpine2, Spns2,
Dnai7, Insl3, Gpx8, Myo1f, Set, Bspry, Gga3, Pibf1, Naaladl1, Trim11, Tsc22d1, 6430548M08Rik, Frem2, Xndc1, Ubtd1, Cbfa2t3, Zfyve27, Impdh1, Rnf26, Radil, Rax, Rad9a, AF366264, Dleu7, Rtel1,
Nucleolin, Bnip1, Map3k1, Vps35, Luc7l2, Dux, Hspb3, Psmb6, Otub2, Rbp2, Rtn4rl1, Slc32a1, Oat, Hoxb9, Tm6sf1, Eif4g3, Pgrmc2, Tacr1, Max, Jmjd6, Mks1, Gng13, Grwd1, Col9a1, Srp14,
Rab40c, Fam135b, Mettl17, Tgfbr1, Qrich1, Vwa5b1, Tesmin, Mier2, Zbtb16, Slc25a27, Rnf152, Prelid3a, Prkg1, Coro1b, Nusap1, Efcab15, Kndc1, Hapln3, Eef1g, Gm17268, Sipa1l3, St8sia1, Pus10, Fxyd5, Phldb2,
Slc30a1, Zfp296, Fbxw17, Myf5, Fbxo41, Cacna1b, Jak2, Dda1, Col13a1, Ggn, Mta3, Cfap251, Tmem178b, Pitpnc1, Ncapd2, Grem1, Extl1, Mrpl20, Rbl1, Inafm1, Dcc, Ppard, Ankzf1, Sra1, Nip7,
Slc39a3, Pmepa1, Zkscan1, Lsm10, Gas2l1, Hoxb13, Ubald1, Cyp39a1, Dync1li2, Pfn1, Smok3c, Pax8, Per2, Larp1, Osbpl10, Fyn, Fam181a, Sfxn2, Chmp1a, Ift43, Slc52a3, Atxn2l, Zfpm1, Lrif1, Crybb3,
Slc2a4, Ccdc178, Npb, Tpk1, Rasgrf2, Hlx, Syngap1, Colq, Dock1, Lrrc3, Or2t45, Ppp1r13l, Ect2, Barhl1, Trp53rkb, Dpep2, Elmo3, Tkt, Csf1r, Tmem231, Spats2, Unc13d, Rnaset2b, Aldh4a1, Tfr2,
Bcas3, Gata1, Tet2, Kif9, Pabpc2, Sptlc2, Ccdc125, Trappc2b, Tpt1, Magohb, Lgi3, Ccdc87, Ankmy2, Map3k14, Caml, Tial1, Igfals, Mrpl17, Hoxc4, Tmem45a, Man2a2, Sprr2e, Hes5, Afap1l1, Pik3cd,
Itpa, Cnot3, Gm10306, Asic2, Sh3gl3, Fgf14, Trappc10, Mrpl37, Map3k20, Mybbp1a, Pde5a, Cic, Wdr83os, Cux2, Btnl6, Actr5, Pltp, Sox11, Tmod2, Kirrel2, Flnb, Fbxo40, Cmtm8, Gtf2h2, Dmrt3,
Tmem88, Rnft1, Dgkz, Sulf2, Rab8a, Pacsin2, R3hdm4, Uba6, Sell, Garem1, Blvrb, Dnajc12, Or6c8b, Utp15, Slc9b2, Knstrn, Psg18, Tmem198b, Bcl2l2, Tnpo1, Cenpt, Col6a4, Uros, Tgm5, Cgn,
Aldh9a1, Septin2, Pafah2, Bbs10, Jsrp1, Gnas, Trabd2b, Med8, Osbp, Syt3, Ndst1, Gapvd1, Ptgds, Cnnm3, Tspan9, Mfap3, Sgsh, Gpr6, Sphkap, Acot11, Gm12728, Plek2, Prkci, Rtl6, Smim45,
Ppp1r26, Arhgap39, Inpp4b, Spring1, Gng4, Pdha1, Pnkd, Ddx39a, Mtfmt, Spmip7, Pigq, Endov, Prr33, Kash5, Ing3, Dipk1a, Susd5, Prkn, Mfap2, Vat1l, Bmper, Rcl1, Eif1ax, Nthl1, Vipas39,
Rxrb, Zfp575, Krt27, Kbtbd6, Lamc2, Tmem109, Erg28, Glod4, Ube2j2, Gstp1, Rnf6, Kdelr1, Rspo1, Acp6, Mboat7, Ndufaf7, Ctnnd1, Plekhg4, Cers5, Mcm10, Slc39a1, Sel1l3, Tmem163, Poglut1, Cklf,
Ddr1, Mapda, She, Slc72a1, Galt, Egfl6, Mib1, Ythdf3, Erbin, Pcsk6, Zfp821, H1f2, Runx1t1, Slc25a53, Ldhal6b, Keap1, Kctd9, Plxna2, Ephb6, Rfc3, Ppil4, Snapin, Fam89b, Hsd17b7, Pak4,
Il21, Rps6ka2, BB019430, Dnmt3a, Nr2f6, Usb1, Phldb3, Tex12, Cdc42ep1, Slc16a3, Vps37a, Nup54, Katnal1, Tafa5, Cracdl, Klhl20, Decr1, Snx27, Nckipsd, Ms4a4b, Izumo4, Chst3, Nup93, Rhbdd1, Pou2af3,
Ttbk1, Uaca, Tns1, Chpf2, AU040320, Sema4g, Mbtps1, Lcn5, Prom1, Rheb, Prdm8, Phxr4, Setx, Dnm2, Shisa7, Focad, Homer1, Cdr2l, Cdip1, Tiam2, Cfap73, Jpt2, Glcci1, AI854703, Cabin1,
Gm10699, Acaca, Rgs9, Cox19, Sstr1, Trpm6, Krtap22-2, Atp6v1h, Gps2, Pcx, Zdhhc16, Klrb1b, Trim39, Ube2k, Ccdc61, Myh14, Riox2, Uqcc1, Rbm20, Lhb, Ilk, Rps27, Pard6a, Ctdnep1, Gnao1,
Wdfy1, Cyp4f16, Sfswap, Lipe, Pop7, Prr29, Add1, Ubxn10, Lcp2, Dnajc5, Zdhhc4, Myl6b, Ptprd, Cdk12, Lyrm1, Dgat2, Mc5r, Phf1, Traf1, Slc39a9, Rps16, Ppp2cb, Nrg3, Nutf2, Palld,
Fgf9, Npepl1, Arhgap17, Ammecr1l, Gabre, Tbrg4, Tmem25, Erg, Cobl, Slc4a8, Slco4a1, Trim47, Ctnnbip1, Cyria, Ppp1r1b, Ccdc38, Trmt13, Ptprf, Desi1, Actl6a, Egr2, Usp5, Tcf7l2, Rnf2, Myl10,
Qsox1, Adamts1, Atad5, Ikzf3, Spats1, Rcc2, Hoxb4, Mme, Rgs9bp, Hprt1, Tent4a, Cox7c, Vma12, Rpl30, Lpgat1, Ubqln3, Nav2, Appl1, Ccnf, Celf4, Gpr183, Trak2, Aldh1a3, Mthfd2l, Hes6,
Pcnp, Rpl11, Golga1, Armc3, Sidt2, Slc12a4, Capstert, Dynlt5, B4galt3, Dido1, Rgs17, Eps8l3, Tmprss3, H2-Oa, Kdm5c, Kcnj11, Cyb5r3, Skic3, Ubr1, Ankrd34a, Cyfip1, Gpr153, C1qtnf12, Rdh7, Slc7a2,
Ntaq1, Batf, Ola1, Plcb3, Ndufa1, Mcph1, Msrb3, Ganab, Zfp786, Trpc5, Spns1, Nubpl, Rere, Ccdc62, Rab36, Pou6f2, Aldh7a1, Evi5l, Usp12, Rhoj, Tbc1d10b, Wnt16, Fgd5, Nkain1, Phf20,
Pccb, Prr18, Gm20441, Arhgap35, Snrpd2, Fyb1, Mapk7, Aqp11, Tmem9b, Misp3, Shf, Dusp15, Ndfip1, Abcb9, Ofd1, Mrps7, Cfap126, Prdm10, Myo10, Tinagl1, Pex6, Tmc8, Sycp1, Bag1, Chchd5,
Ppp1r8, Slco5a1, R3hcc1l, Ybx1, Amt, Lfng, Tmem40, Rerg, Tenm4, Mis12, Frem1, Rnf10, Sft2d1, Cdc42bpa, Idnk, Rdh16f1, Sprr1b, Obp2b, Dzank1, Rabl6, Csnk1g1, Ppid, Defb42, Tsfm, Tmem222,
Klhdc4, Apol11a, Chchd2l2, Pmm1, Clec2l, Brdt, Mrpl57, Macroh2a1, Plaat3, Pms2, Clvs1, H1f3, Zscan22, Matk, Dnajc6, 4930507D05Rik, Arpc5l, Sprr4, Gtf3c6, Tgfb1, Abraxas1, Cdkl1, Trappc2l, Sim1, Chfr,
Iars1, Pde4c, Mrpl21, Sgpp2, Mga, Plppr2, Stat5b, Btd, Treh, Igsf8, Nicn1, Papss1, Prr14, Zfp746, Hgfac, Gtpbp3, Parp14, Cacng3, Bcam, Tmem216, Rab44, Pvr, Casp8, Pdlim5, Trpm1,
Rad54b, Atg4b, Specc1l, Nrg4, Ezh1, Dock9, Ddx6, Clk2, Samd4, Syt13, Erh, Rmnd5a, Syt15, Uvssa, Ccdc172, Fam151a, 1110004F10Rik, Scoc, Gatd1, Pex14, Zfp365, Zfas1, Ltc4s, Tmem127, Cpeb2,
Il7, Whr1, Emc8, Slc35f4, 1700003F12Rik, Pdik1l, Eppin, Gm1043, Mast1, Krtap28-13, Glyctk, Cacng2, Mbd5, Adgra3, Efhd2, Nlgn3, Nelfb, Pigb, Timeless, Ap3s2, Alox5, Egfem1, Camkmt, Mras, Ttll9,
Dlg4, Iqcf4, Ufm1, B3gnt2, Pcgf5, Ankrd17, Srek1ip1, Cyp2d34, Penk, Cd164, Hspb1, Sdcbp, Cxcr4, Card14, Asb14, Cdc25b, Gm10277, Hoxa4, Usp32, Glb1l, Lyrm4, Nf2, Pom121l12, Etnk2, Megf8,
Ywhae, Auts2, Zfhx2, Kbtbd4, Sema3f, Mfap1a, Iffo1, Rac2, Kremen1, Ell3, Gas2l2, Cnpy4, Abhd8, Rbpms2, Cldn11, Ywhag, Trafd1, C1qtnf5, Hhatl, Prrt1, Sv2a, Pspc1, Ppm1e, Dlgap1, Icam5,
Bcs1l, Krtap19-1, Hsd11b1, Rnd2, Pstpip2, Tmem45b, Chrdl2, Nkrf, Zfp791, Cdk2ap1, Cst12, Cacng6, Map3k5, Exosc1, Atp6ap1l, Rxrg, Mmp28, Yju2b, Tyro3, Snta1, Zgrf1, Dtwd1, Bnip2, Gabbr2, Atg12,
Chp1, B4galt2, Elp6, Prr12, Mettl9, Cttnbp2, Gpatch1, Wdr7, Ap3s1, Hamp2, Nup35, Ccpg1, Alox15, H2bc21, Nab1, Fam169b, Csf2ra, Slc22a12, Oprm1, Rgl1, Nfat5, Safb2, Zfp26, Ttc9c, Robo2,
Lefty2, Atp5f1b, Obox5, Mlkl, Colec12, Tnfsf12, Bnip3l, Gm49486, Atpaf2, Dnaaf8, Esrp1, Ddah1, Zzz3, Ltv1, Unc93b1, Cpne8, Oxct1, Ptprz1, Frmd8, Pcdh10, Ly6e, Hirip3, Rtf2, Cfap161, Exoc3l4,
Ric8a, Zdhhc11, Ankrd48, Slc44a3, Mst1, Dmrt2, Nkiras1, Edaradd, Gcc2, Selenoo, Dcaf5, Ccdc69, Tfe3, N4bp2, Tmem168, Ark2c, Ints13, Hnrnpr, Syngr2, Zdhhc12, Raver2, Tet3, Topbp1, Dbx2, Slc9a9,
Npas2, Mrps16, Castor2, Arrdc3, Nos1ap, Tctn3, Moxd2, Ric1, Tbc1d4, Pmpcb, Mrpl39, Zmynd12, Klrg1, Nrip3, Wars1, Mdh1, Btnl2, Zcchc4, Kel, Prss32, Gm21976, Itga3, Cldn10, Map3k21, Plxnb1,
Gm5142, Fbxl16, Sec31b, Pramel6, Tcea2, Kmt2a, Otop3, Rrp1b, Cnnm2, Hmga2, Ccnl2, Grm1, Fli1, Dnah10, Htra2, Mylk, Akr1c14, Pou2af1, Dgkq, Vps4b, Pdzd11, Foxc2, Nup153, Or1b1, Vkorc1,
Cldn7, Srsf2, Mycbp, Ube2b, Ubiad1, Prrc2b, Adora2b, Pygm, Rpl21, Bsg, Ccdc126, Exoc1, Sema4a, Nim1k, Tbcc, Lrrc37a, Trim17, Lmbr1l, Prok2, Commd9, Gyg1, Derl1, Slc38a10, Tmem176b, Rnf167,
Hoxa3, Mcu, Fgfrl1, Slc28a3, Cimap2, Cep72, Cdk8, Nmd3, Raet1e, Rorc, Tpmt, Igf2, Espnl, E2f1, Dnajc19, Klf9, Cep89, Uqcc6, Slc36a4, 4933407L21Rik, Mospd2, Tktl1, Gm43552, Lingo3, Gm17428,
Sec62, Sirt4, Aqp3, Tenm2, Rnase2b, Ddx25, Nradd, Grb7, Nop53, H2az2, Hopx, Scnn1a, Per3, Lamtor4, Micos13, Phc3, Trim14, Piwil2, Tmed4, Zkscan8, Dnah1, Rsu1, Lrch4, Klhdc3, Fip1l1,
Tubb1, Ints12, Stx1a, Rab4a, Otud5, Anks1b, Nxpe5, Tiprl, Abcc10, Foxm1, Serpinf1, D130043K22Rik, Dguok, Aph1b, Ddx19b, Lypd6b, Mogat1, Grcc10, Cfap52, Lbx2, Cep68, Ranbp17, Bmp2, Cd274, Ctsll3,
Msx3, Alkbh6, Tpgs2, Rpap2, Garnl3, Tmpo, Nudt17, Phf12, Necap2, Sh3rf3, Usp14, Pin1, Kctd18, Scn2b, Zfp846, Fuca1, Relch, Me3, Nbeal2, Atg4c, Bdp1, Nt5c2, Med28, Kat7, Ica1l,
Ppif, Syndig1l, Itgb1, Pabpc1l, Cbfb, Or4a81, Grk2, Txnl4b, Myom3, Tpsb2, Tap2, Mroh3, Tmed5, Dnm3, Cast, Ptprg, Ggt1, Cbr3, Klrb1a, Rnf19a, Akap7, Marchf4, Crcp, Rnf213, Depdc1b,
Ptbp1, Ccdc107, Cdx1, Mx2, Dap, Zfp574, Plrg1, Wwox, Dedd, Ly6l, Ppp1r18, Ppp1r36, Slc7a1, Aph1c, Prkar1b, Chrnb2, 4930553M12Rik, Foxi3, Cacybp, Sclt1, Chsy1, Ccdc158, Cmc4, Cant1, Itgb8,
Ptpn9, Memo1, Smarcd1, Slitrk4, Pgf, Nubp2, Gpr143, Sdr16c5, Hrk, Rnf135, Tuba8, Dgki, Oasl1, Pqbp1, Arhgap36, Slc38a3, Bach1, Ankrd2, Slc25a24, Htr1d, Tox3, Tob1, Mesd, Lypd10, Scd4,
Ptp4a2, Cyp1b1, Aldh2, Dram2, Cdo1, Abca15, Rasgef1a, Rbms1, Shc2, Gne, Gm4707, Smim29, Npas4, Mmp14, Rbm6, Casz1, Dcph1, Commd10, Rhebl1, Cldn12, Rasa1, Hspa8, Map2k1, Il2rb, Rasl10b,
Sppl3, Ddhd1, Spaca6, Dkk3, Orc3, Cyfip2, Atp1b1, Efl1, Cerkl, Pon1, Stap2, Rab37, Ccdc157, Thsd1, Ctxn1, Maf1, Ak8, Nrg1, Ctdspl, Tspan32, Fxyd3, Uqcc2, Kif7, Dock7, Rc3h2,
Cyp2s1, Cisd2, Lep, Gm17174, St7, Ide, Ccdc148, Prss48, Svbp, Pcsk7, Mpped1, Ephx4, Urod, Wasf1, Upk3bl, Ibtk, Dhrs4, Csnk1a1, Zfp788, Eif2b4, Pde7b, Ndufaf4, Psd, Degs1l, Prx,
Smim13, Wnt3a, Gal3st3, Thsd7a, Naa15, Ctc1, Mob3c, Mn1, Or51l4, Crb2, Cebpg, Cxcl12, Hspa14, Camk1d, Faf1, Slc25a35, Lamp5, Wbp1, Ppp1r9a, Pdcd4, Ube3a, Ctsh, Krtap2-22, Dync1i2, Zfp954,
Klrb1, Mical2, Grin2c, Kirrel1, Gart, Pds5a, Sox30, Ulbp3, Zfp280b, Dnajb8, Crk, Mterf2, Cul5, Pcdha6, Tmem238l, Camk2b, Vwa2, Rps19, Nxph2, Chrne, Fgd4, Trmt9b, Fars2, Fhdc1, Gm14190,
Fnbp1l, Chd9, Snap91, Muc5ac, Ethe1, Rmp64, Fam167a, Lhcgr, Nox3, Trbv14, Cntrob, Eno2, Dusp13, Pnpla5, Mtres1, Gclc, Thnsl2, Polr3g, Ctdsp1, Zfp322a, Ren1, Ahcyl1, Sdad1, Nrxn2, Nexmif,
Dnajc14, Ddb1, Phf24, Lrrfip1, Mapk4, Cacng5, Slc35d2, Kctd7, Golm2, Adh5, Zfp36l2, Epg5, Slc27a3, Lhx9, Adgrl4, Tmem258, Anp32e, P2ry1, Nid2, Tmem43, Greb1l, Prrc1, Krtcap3, Irak4, Tpd52l2,
Tmem60, Suv39h2, Gmcl1, Atp5po, Efcab3, Gbgt1, Pten, Wdr45, Lyrm7, Mettl6, Rhoq, Prrt2, Adk, Ttpal, Rexo4, Hp1bp3, Pofut4, Flt1, Or1ad6, Hspa5, Dusp10, Sgip1, Defb43, Zdhhc18, Slc11a2,
Defb36, Stau2, Col6a6, Il27, Vip, Arl4a, Tdp2, Pir, Atp7a, Magix, Neurl4, Eif5, Usf3, Zswim9, Clic6, Adap1, Snurf, Slc39a14, Pou4f1, Patl1, Maf, Cdpf1, Malt1, Ptch2, Bmi1,
Nedd4, Pde1b, Alg9, Slc1a3, Grm7, Apoc2, Ltbp1, Cabp5, Sugp2, Tbc1d24, Zc3h8, Acadl, Phlda1, Wnt10a, Heatr6, Mid2, Epha6, Zfp362, Rab15, Il11, Ankef1, Kalrn, Dnai4, Glt6d2, Glg1,
Col11a1, Zranb2, Shisa2, Or52p1, Mettl14, Lrp10, Kcnk3, Heatr4, Slitrk3, Zfat, Tst, Psme3ip1, Srsf4, Rasa2, Ssbp3, E2f6, Slc6a17, Mknk2, Lsr, Cldn15, Kncn, Cd48, Eya4, Surf4, Otog,
Zfp771, Dach2, Mbd4, Dpp4, Exoc6, Mfn2, Tmem266, Otop1, Sash3, Pals2, Atp5f1d, Slc30a3, Nrxn1, Nox4, Map1lc3b, Ptk2b, Cep78, Dhps, Banf1, Arhgef28, Rps10, Pstpip1, Atp2c2, Mex3c, Stx2,
Arpc4, Wdr13, Ddx21, Lrrc32, Mylk2, Slc25a3, Csrnp1, Gtf2h3, Ctu2, Lef1, Galns, Nkiras2, Dcaf11, Glud1, Prmt7, Gpr4, Bphl, Zglp1, Ttc23, 4933424G06Rik, Slx1b, Elf2, Cnppd1, Tedc2, Tmem215,
Ier3ip1, Arl10, Nlgn2, Hadhb, Mapk14, Rab9, Ccnk, Klf13, Fosl2, Rxra, Tspan13, Rph3al, Pitx1, Ctnnd2, Tgm1, Mob1a, Hmgn1, Cx3cl1, Nfs1, Arf4, Slf2, Usp54, Ubxn2a, Hsp90aa1, Spx
